Organism: Homo sapiens
Source: ChEA3 tissue library, liver
Content: genes co-expressed with the factor in samples of this tissue

Co-expressed genes (300):
CWC15, DUS2, IQCC, MED8, HSPA14, MNAT1, ARMH4, TMEM258, MRPS31P4, SMIM26, C3orf38, KCNIP2, PARG, CFAP20DC, ERVK3-1, BRD3OS, OBI1, PPP1R2, TSTD3P, GPN1, RP11-195F19.5, PRIM2, CSNK1A1P1, RP11-434D12.1, SLC30A5,
SRA1, IFT38, RPS4XP16, RPL23AP53, AC092798.2, SUGT1, EIF2B2, SHQ1, STRIP1, UBE2Q2P2, SYNJ2BP-COX16, RIOX1, HNRNPCP2, RP11-727A23.1, PMM2, BMS1P4, LINC00674, RP11-478C6.2, RP3-465N24.5, INCA1, PARGP1, OR2C3, SUGT1P1, SPTLC1P1, SMURF2P1,
MIPEPP3, ULK4P2, GS1-259H13.13, RP11-206L10.8, TEX12, VPS11, RPL23AP51, RPSAP41, RP11-262H14.11, SUGT1P3, DCP1A, RPL23AP57, CTB-20D2.1, AP002884.2, AC092835.2, OR6U2P, SUGT1P2, EXO5, RP11-55J15.2, WASHC2EP, RP11-475I24.9, RP11-834C11.7, RP11-96L14.7, MED27, RP11-382B18.5,
PCBP2, RP11-343C2.7, CTD-2547E10.6, SCAMP1, PCBP2P1, LA16C-306E5.2, AC023908.1, PSMB3P2, ANO5, ADRB3, DCUN1D2, RP11-553K23.2, ALG10, RBBP4P2, RP11-697N18.3, LRRC74BNL, AC007228.8, PTCHD3P1, YTHDF3, RP11-104G3.2, TPTE2P5, AC073135.8, CICP6, CLDN34, RP11-453E17.3,
RP11-307N16.6, AC243587.1, HMGN2P5, RP11-100G15.12, H3P4, LILRA3, LMAN1L, ZNF267, HNRNPA1P7, OR6M3P, ZNF705EP, ANTXRLP1, CD99P1, ST3GAL1P1, AC007389.1, XX-FW81066F1.2, RP11-369J21.13, OR5BT1P, MRPL35P3, KRT18P7, ST13P5, RP5-937E21.8, SIGLEC22P, RP11-212P7.1, FAM25A,
UBE2L2, IDI2, AC005779.2, RP11-84A14.6, MGAT2, HSFY2, RP11-605P22.1, PRPF18, PKD1L3, RPL13AP25, BMS1P7, RP11-403I13.4, SPINK7, HCG22, RRN3P2, GLUD1P6, GJA9, BMS1P21, RP11-204M4.2, SAA2-SAA4, OR5AK2, LRTM3, ANKRD7, CH17-478G19.2, CTD-2313N18.7,
RPL13P6, UCHL3, DPH5, FBXO16, GPR79P, RP11-98L12.2, RP11-1221G12.2, RP3-454G6.2, RP11-885B4.2, RP11-23J9.6, FADS2B, RP11-741G21.1, CLCA4, RP11-157L3.6, CCDC179, CTD-2285G11.1, APIP, MUC22, SCGB1A1, RP11-403I13.9, RAB40AL, DEFB109D, GLUD1P3, DFFBP1, API5P2,
RP11-848P1.9, RPL13AP7, CCPG1, RP11-343C2.9, FXYD6-FXYD2, PAX9, AL365273.1, RP11-1036E20.7, CEP164P1, FAM91A1, BP-2171C21.2, RP11-128B16.5, RP11-15B24.3, RP11-342A23.1, ENPP7P4, RP11-507K12.1, SRP54-AS1, AC010547.9, PSPC1P1, RP11-25H11.1, ZNF705A, PPP1R2P2, AC213203.1, PDE4DIPP4, RP11-508N22.9,
PGBD4P3, ASB15, UBXN8, RP4-614O4.11, TRIM26BP, C3orf80, RP11-430A19.2, H3-7, TSSK1B, RP13-210D15.4, RP11-345F18.1, RP11-27I1.4, MED28P7, ZNRF2P2, CHMP4A, MATN1, AC016582.2, TEN1, CALML3, IMPA1P1, ERICH6, MRPL46, ZP3RP, RP11-73B2.6, BMS1P2,
RP11-74C1.2, FAM25BP, RP5-1065J22.4, BMS1P3, SENP8, OR1R1, RP11-643G16.4, OR5BK1P, RP11-6B6.3, AC018735.1, CA5B, RPL23AP87, CTD-2666L21.1, RP11-145E5.5, REP15, TRGV2, RPS21P4, AC010642.2, OFD1P6Y, USP3, NUS1P2, CASP8AP2, RP11-322E11.6, RP11-23J9.7, OVCA2,
SMAD1, LRRC63, AC004381.8, RP11-407P15.1, ULK4P1, ABHD16A, RP4-777O23.3, KIAA0040, RBBP4P1, RPS10P16, RPL13AP6, CCL27, CTC-312O10.2, ZNF23, RP11-113D6.10, RP11-236F9.2, EEF1DP2, RP11-77K12.5, HMGN2P27, HMGN2P38, C1QTNF9B, ATE1OSP, ESRRAP2, SLC6A21P, DEFB109B,
FAM238A, CFAP99, RP11-505K9.4, FAM91A3P, ZNF518A, RP11-214K3.25, ANKRD20A17P, MRPS31P5, CHFR, WASHC2FP, PGA5, C3orf86P, PFN1P3, TRGV1, CLCP1, RPL23AP52, LRRC77P, C5orf67, HNRNPA1P62, KRT4, CTC-490E21.12, RP11-69H7.2, RP11-346J10.2, CENPN, ERCC8

Transcription factor: ZNF410 (zinc finger protein 410)
